# muscle myosin complex (GO:0005859)

Organism: Mus musculus
Source: miEAA, GO Annotations indirect mature

microRNAs (5):
mmu-miR-590-3p, mmu-miR-501-5p, mmu-miR-1a-3p, mmu-miR-363-5p, mmu-miR-5107-5p
